Organism: Mus musculus
Source: MSigDB 2026.2.Mm, GO biological process

Members (9):
- Apoc3 (apolipoprotein C-III)
- Pak4 (p21 (RAC1) activated kinase 4)
- Plin5 (perilipin 5)
- Gpld1 (glycosylphosphatidylinositol specific phospholipase D1)
- Pik3cg (phosphatidylinositol-4,5-bisphosphate 3-kinase catalytic subunit gamma)
- Plin1 (perilipin 1)
- Ppp1ca (protein phosphatase 1 catalytic subunit alpha)
- Apoc1 (apolipoprotein C-I)
- Sorl1 (sortilin-related receptor, LDLR class A repeats-containing)

Gene list: GOBP_NEGATIVE_REGULATION_OF_TRIGLYCERIDE_CATABOLIC_PROCESS
negative regulation of triglyceride catabolic process
Exact source: GO:0010897
